Organism: Mus musculus
Source: TFLink, small-scale evidence

Targets (1):
- Ccnd1 (cyclin D1): inferred by curator [TRRUST]; PMID 17501623, 29087512

Transcription factor: Pth (parathyroid hormone)
